MP_DICARBOXYLIC_ACIDURIA
Mus musculus, MSigDB 2026.2.Mm, Mammalian Phenotype Ontology

an increased concentration of dicarboxylic acid in the urine, occurring during increased mobilization or inhibited beta-oxidation of fatty acids, where a number of 3-hydroxydicarboxylic acids are excreted in urine

Exact source: MP:0030613

Members (8):
- Slc1a1 (solute carrier family 1 (neuronal/epithelial high affinity glutamate transporter, system Xag), member 1)
- Mmut (methylmalonyl-Coenzyme A mutase)
- Agxt (alanine-glyoxylate aminotransferase)
- Acads (acyl-Coenzyme A dehydrogenase, short chain)
- Grhpr (glyoxylate reductase/hydroxypyruvate reductase)
- Acadl (acyl-Coenzyme A dehydrogenase, long-chain)
- Slc52a3 (solute carrier protein family 52, member 3)
- Gcdh (glutaryl-Coenzyme A dehydrogenase)
